GO term: regulation of bone mineralization
Species: Rattus norvegicus
Database: Gene Ontology annotations
Description: Any process that modulates the frequency, rate or extent of bone mineralization.
Identifier: GO:0030500
Parent terms: is a regulation of ossification; is a regulation of biomineral tissue development
Regulates: regulates bone mineralization
Child terms with annotated genes: positive regulation of bone mineralization (47); negative regulation of bone mineralization (20)
Aspect: biological process
Evidence codes: IBA biological aspect of ancestor; IEA electronic annotation; ISO sequence orthology; ISS sequence or structural similarity; NAS non-traceable author statement; TAS traceable author statement

Genes annotated directly (12):
- Ankh (ANKH inorganic pyrophosphate transport regulator): acts upstream of or within, ISO | involved in, TAS PMID:12861042; ISS; ISO
- Bglap (bone gamma-carboxyglutamate protein): involved in, IEA
- Bmp2k (BMP-2 inducible kinase): acts upstream of or within, ISO | involved in, IBA
- Ddr2 (discoidin domain receptor tyrosine kinase 2): involved in, IEA; ISO
- Dmp1 (dentin matrix acidic phosphoprotein 1): involved in, TAS PMID:8509401
- Ecm1 (extracellular matrix protein 1): acts upstream of or within, ISO | involved in, IBA; IEA
- Enpp1 (ectonucleotide pyrophosphatase/phosphodiesterase 1): involved in, IBA
- Mgp (matrix Gla protein): involved in, IEA
- Omd (osteomodulin): involved in, NAS PMID:10607915
- S1pr1 (sphingosine-1-phosphate receptor 1): involved in, ISS; IEA; ISO
- Sgms2 (sphingomyelin synthase 2): involved in, ISS; ISO
- Txlng (taxilin gamma): involved in, IEA; ISO

Genes annotated directly: acts upstream of or within, ISO (7):
Matn1, Fgf23, Comp, Notum, Zmpste24, Suv39h1, Gja1

Genes annotated directly: involved in, ISO (4):
- Adgrg6 (adhesion G protein-coupled receptor G6)
- Cyp27b1 (cytochrome P450, family 27, subfamily b, polypeptide 1)
- Nbr1 (NBR1, autophagy cargo receptor)
- Twist1 (twist family bHLH transcription factor 1)

Further genes annotated to more specific terms (63):
Bmp2 Wnt4 Grem1 Ltbp3 Fam20c Ccn1 Bmp6 Ptger2 Alox5 P2rx7 Osr1 Pla2g4a Atp2b1 Kl Actn3 Adgrv1 Bmp7 Acvr2a Adrb2 Ano6 Acvr2b Trpm4 Pth Ccr1 Rflna
Csf1r Slc20a2 Bmpr1b Mef2c Sox9 Mia3 Tent5a Hif1a Slc8a1 Bmpr1a Asxl2 Bmpr2 Ptk2b Rflnb Mepe Acvr1 Pkdcc Ahsg Atraid Fgfr3 Osr2 Ccl3 Tmem119 Nell1 Wnt10b
Bcor Nfe2 Gata1 Fbn2 Isg15 Gpm6b Cd276 Srgn Ptn Fzd9 Bmp4 Smad3 Tfap2a
